GO term: SMAD protein signal transduction
Species: Danio rerio
Database: Gene Ontology annotations
Description: An intracellular signaling cassette that starts with the activation of a SMAD protein, leading to the formation of a complex with co-SMADs, which translocates to the nucleus and regulates transcription of specific target genes.
Identifier: GO:0060395
Parent terms: is a intracellular signaling cassette; part of cell surface receptor protein serine/threonine kinase signaling pathway
Aspect: biological process
Evidence codes: IBA biological aspect of ancestor

Genes annotated directly: involved in, IBA (7):
smad1, smad10a, smad2, smad4a, smad5, smad6a, smad9
